Organism: Canis lupus familiaris
Source: Gene Ontology annotations
Aspect: molecular function
Evidence codes: IBA biological aspect of ancestor; IEA electronic annotation

Genes annotated directly (1):
- OPRM1: enables, IBA; IEA

GO term: morphine receptor activity
Combining with morphine (17-methyl-7,8-didehydro-4,5alpha-epoxymorphinan-3,6alpha-diol), and transmitting the signal across the membrane by activating an associated G-protein.
Identifier: GO:0038047
Parent terms: is a G protein-coupled opioid receptor activity
